Curated Gene Ontology annotations of one organism
Evidence codes: ISS sequence or structural similarity

GTPase activity (molecular function, GO:0003924)
- K-RAS (GTPase KRas): enables, ISS

Organism: Kirsten murine sarcoma virus
